Organism: Drosophila melanogaster
Source: Gene Ontology annotations
Aspect: biological process
Evidence codes: IEA electronic annotation

Genes annotated directly (1):
- CG33120 (uncharacterized protein): involved in, IEA

Further genes annotated to more specific terms (100):
- CG5608 (uncharacterized protein)
- CG17028 (uncharacterized protein)
- CG1946 (uncharacterized protein)
- puml (pummelig)
- PIG-X (Phosphatidylinositol glycan anchor biosynthesis class X)
- Atg14 (Autophagy-related 14)
- Ttc7 (Tetratricopeptide repeat domain 7)
- FASN1 (Fatty acid synthase 1)
- Pi3K92E (Phosphatidylinositol 3-kinase 92E)
- PTPMT1 (Protein tyrosine phosphatase, mitochondrial 1)
- CG17026 (uncharacterized protein)
- Vps15 (Vacuolar protein sorting 15)
- PGAP3 (Post-GPI attachment to proteins 3)
- PIG-P (Phosphatidylinositol glycan anchor biosynthesis class P)
- CG33116 (uncharacterized protein)
- PIG-A (Phosphatidylinositol glycan anchor biosynthesis class A)
- Pi3K59F (Phosphatidylinositol 3-kinase 59F)
- CG7990 (uncharacterized protein)
- Dgk (Diacyl glycerol kinase)
- PIG-U (Phosphatidylinositol glycan anchor biosynthesis class U)
- bbc (bb in a boxcar)
- Agpat2 (1-Acylglycerol-3-phosphate O-acyltransferase 2)
- Acsl (Acyl-CoA synthetase long-chain)
- Pcyt2 (Phosphocholine cytidylyltransferase 2)
- PIG-N (Phosphatidylinositol glycan anchor biosynthesis class N)
- Uvrag (UV-resistance associated gene)
- PGAP5 (Post-GPI attachment to proteins 5)
- CG2201 (uncharacterized protein)
- norpA (no receptor potential A)
- rdgA (retinal degeneration A)
- frj (farjavit)
- CG7149 (uncharacterized protein)
- PIG-C (Phosphatidylinositol glycan anchor biosynthesis class C)
- Atg6 (Autophagy-related 6)
- CG17029 (uncharacterized protein)
- PIG-V (Phosphatidylinositol glycan anchor biosynthesis class V)
- PIG-Wa (Phosphatidylinositol glycan anchor biosynthesis class W a)
- CG5342 (uncharacterized protein)
- Pepck2 (Phosphoenolpyruvate carboxykinase 2)
- Mppe (Metallophosphoesterase)
- nes (nessy)
- PIG-S (Phosphatidylinositol glycan anchor biosynthesis class S)
- PGS1 (Phosphatidylglycerophosphate synthase 1)
- Pld (Phospholipase D)
- CG13978 (uncharacterized protein)
- CG17027 (uncharacterized protein)
- Pect (Phosphoethanolamine cytidylyltransferase)
- PIG-F (Phosphatidylinositol glycan anchor biosynthesis class F)
- Pepck1 (Phosphoenolpyruvate carboxykinase 1)
- mino (minotaur)
- Pi3K21B (Pi3K21B)
- Dpm1 (Dolichyl-phosphate mannosyltransferase subunit 1)
- PIP4K (Phosphatidylinositol 5-phosphate 4-kinase)
- Pss (Phosphatidylserine synthase)
- mdy (midway)
- fab1 (fab1 kinase)
- CG15880 (uncharacterized protein)
- PIP5K59B (Phosphatidylinositol 4-phosphate 5-kinase 59B)
- CLS (Cardiolipin synthase)
- PIG-B (Phosphatidylinositol glycan anchor biosynthesis class B)
- CG33331 (uncharacterized protein)
- PIG-O (Phosphatidylinositol glycan anchor biosynthesis class O)
- ACC (Acetyl-CoA carboxylase)
- fwd (four wheel drive)
- IP3K2 (Inositol 1,4,5-triphosphate kinase 2)
- Lpin (Lipin)
- CG34384 (uncharacterized protein)
- CG9391 (uncharacterized protein)
- CG6051 (uncharacterized protein)
- CG42271 (uncharacterized protein)
- CG1941 (uncharacterized protein)
- Pisd (Phosphatidylserine decarboxylase)
- Dgat2 (Diacylglycerol O-acyltransferase 2)
- PIG-Q (Phosphatidylinositol glycan anchor biosynthesis class Q)
- Pi4KIIIalpha (Phosphatidylinositol 4-kinase III alpha)
- Arv1 (ACAT-related protein required for viability 1)
- CG6790 (uncharacterized protein)
- PGAP2 (Post-GPI attachment to proteins 2)
- CG4907 (uncharacterized protein)
- FIG4 (FIG4 phosphoinositide 5-phosphatase)
- CG3632 (uncharacterized protein)
- PIG-G (Phosphatidylinositol glycan anchor biosynthesis class G)
- Pi4KIIalpha (Phosphatidylinositol 4-kinase II alpha)
- PIG-Z (Phosphatidylinositol glycan anchor biosynthesis class Z)
- Ip6k (Inositol hexakisphosphate kinase)
- PIG-L (Phosphatidylinositol glycan anchor biosynthesis class L)
- Pi3K68D (Phosphatidylinositol 3-kinase 68D)
- Cds (CDP-diacylglycerol synthase)
- PIG-Wb (Phosphatidylinositol glycan anchor biosynthesis class W b)
- PIG-K (Phosphatidylinositol glycan anchor biosynthesis class K)
- Hyccin (hyccin)
- eas (easily shocked)
- Agpat1 (1-Acylglycerol-3-phosphate O-acyltransferase 1)
- Pis (Phosphatidylinositol synthase)
- IP3K1 (Inositol 1,4,5-triphosphate kinase 1)
- sktl (skittles)
- PIG-M (Phosphatidylinositol glycan anchor biosynthesis class M)
- CG9389 (uncharacterized protein)
- PIG-H (Phosphatidylinositol glycan anchor biosynthesis class H)
- Pcyt1 (Phosphocholine cytidylyltransferase 1)

GO term: glycerolipid biosynthetic process
The chemical reactions and pathways resulting in the formation of glycerolipids, any lipid with a glycerol backbone.
Identifier: GO:0045017
Synonyms: glycerolipid anabolism; glycerolipid biosynthesis; glycerolipid formation; glycerolipid synthesis
Parent terms: is a lipid biosynthetic process; is a glycerolipid metabolic process
Child terms with annotated genes: acylglycerol biosynthetic process (12); glycerophospholipid biosynthetic process (89)
